Organism: Saccharomyces cerevisiae S288C
Source: Saccharomyces Genome Database phenotype annotations

Genes whose perturbation gives this phenotype (2):
- RHO5 (Rho family GTPase RHO5): activation, classical genetics, slightly more sensitive than wt PMID:18216266
- YFH1 (ferroxidase): null, classical genetics PMID:15130665

Phenotype: oxidative stress resistance: decreased (diethyl maleate)
Parent terms: is a oxidative stress resistance: decreased
